Organism: Homo sapiens
Source: miEAA, miRTarBase mature

microRNAs (28):
- hsa-miR-3614-5p
- hsa-miR-598-3p
- hsa-miR-4722-5p
- hsa-miR-6134
- hsa-miR-4478
- hsa-miR-6500-3p
- hsa-miR-6880-5p
- hsa-miR-182-5p
- hsa-miR-6840-3p
- hsa-miR-3929
- hsa-miR-4649-3p
- hsa-miR-3664-3p
- hsa-miR-485-5p
- hsa-miR-665
- hsa-miR-4695-5p
- hsa-miR-6851-5p
- hsa-miR-92a-3p
- hsa-miR-6893-5p
- hsa-miR-3689d
- hsa-miR-4768-3p
- hsa-miR-4433a-3p
- hsa-miR-34b-3p
- hsa-miR-940
- hsa-miR-7847-3p
- hsa-miR-1827
- hsa-miR-6808-5p
- hsa-miR-6884-5p
- hsa-miR-7160-5p

microRNA set: C1orf174
